Compound: PD181595
Species: Homo sapiens
Database: Probes & Drugs

Targets (4):
- HTR1A (5-hydroxytryptamine receptor 1A): cellular pActivity 6.44
- SLC6A2 (solute carrier family 6 member 2): cellular pActivity 8.05
- SLC6A3 (solute carrier family 6 member 3): cellular pActivity 5.99
- SLC6A4 (solute carrier family 6 member 4): cellular pActivity 7.55
